Organism: Homo sapiens
Source: Enrichr library Rare Diseases GeneRIF Gene Lists
Set type: genes associated with a disease
Resource: https://www.ncbi.nlm.nih.gov/gene/about-generif

Genes (167):
ABCB1 ABCG2 AKT1 AKT2 ALDH1A1 ALK ANO1 APC AR ATM ATP2A2 ATRX AURKA BIRC5 CALR CASP3 CAVIN2 CD274 CDH1 CDK11A CDK11B CDK2 CDK4 CDKN2A CEBPA
CEBPB CHSY1 CLDN6 CPM CREB3L2 CRKL CSNK1A1 CTAG1B CTNNB1 CXADR CXCL8 DDIT3 DDR2 E2F1 E2F4 ENPP2 EPAS1 EPHB4 ERBB3 EWSR1 FGF23 FGFR1 FGFR2 FGFR3 FGFR4
FLI1 FLT1 FOXM1 FPGS FRS2 FRZB FUS GNAS GNRH1 GPS2 GRK2 HBEGF HDAC6 HEY1 HMGA2 HOXA5 HOXC13 HSP90AA1 IGF1R IGF2BP2 IL6 INSR JUN KCNH1 KEAP1
KIT KITLG KLF6 LDLR MAD2L1 MAPK1 MAZ MDM2 MDM4 MET MIR135B MIR143 MIR145 MIR155 MIR193B MIR451A MIR486-1 MIRLET7A1 MME MMP2 MMP9 MRTFB MSRA MTOR MYC
MYOCD NAB2 NCOA2 NDC80 NEAT1 NFE2L2 NFKBIZ NNAT NR0B1 OPTN OTUB1 PARP1 PATZ1 PDPN PF4 PGF PIK3CA PLA2G6 PLAG1 PLAU PLIN1 PML PNPLA2 PNPLA3 PNPLA4
PPARG PRG4 PRMT1 PRMT8 PSMD10 PTEN PTGS2 PTK2 PTK7 RANBP2 RASAL1 RB1 RET RICTOR SDC1 SERPINB5 SERPINE1 SIRT1 SMARCB1 SOD1 SOD2 SPIN1 SSTR2 STAT6 STC1
SYT1 TAF15 TARDBP TERT THBS2 TOP2A TP53 TP53INP2 TPD52 UBQLN2 VEGFA VGLL3 WWTR1 XPO1 YAP1 YEATS4 ZIC1

Gene list: Liposarcoma
